Organism: Homo sapiens
Source: Enrichr library Rummagene transcription factors
Set type: gene sets mined from supplementary tables of open-access papers
Resource: https://rummagene.com/

Genes (10):
- HBP1 (HMG-box transcription factor 1)
- CRYAB (crystallin alpha B)
- CCNG2 (cyclin G2)
- HSPA1A (heat shock protein family A (Hsp70) member 1A)
- HSPA8 (heat shock protein family A (Hsp70) member 8)
- EPHA2 (EPH receptor A2)
- CCNE1 (cyclin E1)
- DNAJB1 (DnaJ heat shock protein family (Hsp40) member B1)
- CDKN1B (cyclin dependent kinase inhibitor 1B)
- CRIPT (CXXC repeat containing interactor of PDZ3 domain)

Set: PMC2996947-1471-2164-11-419-S5.XLS-Sheet1-Table S4 Decreased Transcriptional Activity Of MYC In SKOV3 Cell Culture At 2 Hours MYC
Study: PMC2996947
